# chronic kidney disease

Organism: Homo sapiens
Source: DISEASES (Jensen lab), experiments channel; confidence from 1 to 5

A kidney failure that is characterized by the gradual loss of kidney function, present for a minimum of 3 months. CKD is classified based on cause, glomerular filtration rate (GFR) category (G2-G5), and albuminuria category (A1-A3).

Genes annotated directly: confidence 2, TIGA (36):
AFG2B, SDCCAG8, RHEB, F12, MFF, LMAN2, GRK6, NSD1, UMOD, SLC34A1, PRR7, SLC30A4, GP2, COL4A4, APOL1, DBN1, ACSM5, RGS14, SHROOM3, APOL4, MYH9, APOL2, PDILT, ACSM2A, COXFA4L3,
WDR72, COL4A3, PFN3, MXD3, CCDC158, APOL3, PRELID1, GATM, RAB24, CEP170, PRKAG2

Genes annotated directly: confidence 1, TIGA (118):
- ACBD7 (acyl-CoA binding domain containing 7)
- AFF3 (ALF transcription elongation factor 3)
- ALDH7A1 (aldehyde dehydrogenase 7 family member A1)
- ALLC (allantoicase)
- ALPG (alkaline phosphatase, germ cell)
- ALPP (alkaline phosphatase, placental)
- AMBN (ameloblastin)
- AMTN (amelotin)
- ANKRD63 (ankyrin repeat domain 63)
- AP5B1 (adaptor related protein complex 5 subunit beta 1)
- ATP9B (ATPase phospholipid transporting 9B)
- ATPAF1 (ATP synthase mitochondrial F1 complex assembly factor 1)
- BUB1B (BUB1 mitotic checkpoint serine/threonine kinase B)
- C9 (complement C9)
- CCDC9B (coiled-coil domain containing 9B)
- CCSER1 (coiled-coil serine rich protein 1)
- CELF2 (CUGBP Elav-like family member 2)
- CFAP299 (cilia and flagella associated protein 299)
- CFL1 (cofilin 1)
- CHST9 (carbohydrate sulfotransferase 9)
- COL6A5 (collagen type VI alpha 5 chain)
- COL6A6 (collagen type VI alpha 6 chain)
- COLEC11 (collectin subfamily member 11)
- CPS1 (carbamoyl-phosphate synthase 1)
- DAB2 (DAB adaptor protein 2)
- DCDC1 (doublecortin domain containing 1)
- DCDC2C (doublecortin domain containing 2C)
- DDX1 (DEAD-box helicase 1)
- DHRS11 (dehydrogenase/reductase 11)
- DIS3L2 (DIS3 like 3'-5' exoribonuclease 2)
- DISP2 (dispatched RND transporter family member 2)
- DMBX1 (diencephalon/mesencephalon homeobox 1)
- EFCAB14 (EF-hand calcium binding domain 14)
- EVX2 (even-skipped homeobox 2)
- FAM171A1 (family with sequence similarity 171 member A1)
- FGF5 (fibroblast growth factor 5)
- FTO (FTO alpha-ketoglutarate dependent dioxygenase)
- GABRR1 (gamma-aminobutyric acid type A receptor subunit rho1)
- GABRR2 (gamma-aminobutyric acid type A receptor subunit rho2)
- GGNBP2 (gametogenetin binding protein 2)
- GRAMD2B (GRAM domain containing 2B)
- HOXD1 (homeobox D1)
- HOXD10 (homeobox D10)
- HOXD11 (homeobox D11)
- HOXD12 (homeobox D12)
- HOXD13 (homeobox D13)
- HOXD3 (homeobox D3)
- HOXD4 (homeobox D4)
- HOXD8 (homeobox D8)
- HOXD9 (homeobox D9)
- IGF2R (insulin like growth factor 2 receptor)
- IL1RN (interleukin 1 receptor antagonist)
- INAFM2 (InaF motif containing 2)
- KAT5 (lysine acetyltransferase 5)
- KNCN (kinocilin)
- KNSTRN (kinetochore localized astrin (SPAG5) binding protein)
- KRT5 (keratin 5)
- KRT6A (keratin 6A)
- KRT6B (keratin 6B)
- KRT6C (keratin 6C)
- KRT71 (keratin 71)
- KRT75 (keratin 75)
- KRT82 (keratin 82)
- KRT84 (keratin 84)
- KRT85 (keratin 85)
- LARP4B (La ribonucleoprotein 4B)
- LYST (lysosomal trafficking regulator)
- MARCHF1 (membrane associated ring-CH-type finger 1)
- MICALL2 (MICAL like 2)
- MKNK1 (MAPK interacting serine/threonine kinase 1)
- MOB3C (MOB kinase activator 3C)
- MRM1 (mitochondrial rRNA methyltransferase 1)
- MUC12 (mucin 12, cell surface associated)
- MUC17 (mucin 17, cell surface associated)
- MUC3A (mucin 3A, cell surface associated)
- MUC7 (mucin 7, secreted)
- MYO19 (myosin XIX)
- NFATC1 (nuclear factor of activated T cells 1)
- NID1 (nidogen 1)
- NMT2 (N-myristoyltransferase 2)
- OPRPN (opiorphin prepropeptide)
- OVOL1 (ovo like transcriptional repressor 1)
- PABIR1 (PP2A Aalpha (PPP2R1A) and B55A (PPP2R2A) interacting phosphatase regulator 1)
- PAK6 (p21 (RAC1) activated kinase 6)
- PAX8 (paired box 8)
- PDLIM7 (PDZ and LIM domain 7)
- PHGR1 (proline, histidine and glycine rich 1)
- PIGW (phosphatidylinositol glycan anchor biosynthesis class W)
- PIP5K1B (phosphatidylinositol-4-phosphate 5-kinase type 1 beta)
- PLCB2 (phospholipase C beta 2)
- PM20D2 (peptidase M20 domain containing 2)
- PRDM8 (PR/SET domain 8)
- PSD4 (pleckstrin and Sec7 domain containing 4)
- RAB7A (RAB7A, member RAS oncogene family)
- RELA (RELA proto-oncogene, NF-kB subunit)
- REV1 (REV1 DNA directed polymerase)
- RNASEH2C (ribonuclease H2 subunit C)
- RPGRIP1L (RPGRIP1 like)
- RPN1 (ribophorin I)
- RPP38 (ribonuclease P/MRP subunit p38)
- SCAF8 (SR-related CTD associated factor 8)
- SERPINE1 (serpin family E member 1)
- SLC13A3 (solute carrier family 13 member 3)
- SLC22A1 (solute carrier family 22 member 1)
- SLC22A2 (solute carrier family 22 member 2)
- SLC22A3 (solute carrier family 22 member 3)
- SNCAIP (synuclein alpha interacting protein)
- SNX32 (sorting nexin 32)
- STAC (SH3 and cysteine rich domain)
- TBC1D3F (TBC1 domain family member 3F)
- TCF7L2 (transcription factor 7 like 2)
- TEX38 (testis expressed 38)
- TRIM56 (tripartite motif containing 56)
- UBE2J1 (ubiquitin conjugating enzyme E2 J1)
- UNCX (UNC homeobox)
- ZFAND2A (zinc finger AN1-type containing 2A)
- ZNF474 (zinc finger protein 474)
- ZNHIT3 (zinc finger HIT-type containing 3)

Identifier: DOID:784
Synonyms: chronic kidney diseases; chronic kidney insufficiencies; chronic kidney insufficiency; chronic renal disease; chronic renal diseases; chronic renal failure
Parent terms: is a kidney failure
